tRNA (guanosine(9)-N1)-methyltransferase activity
Macaca mulatta, Gene Ontology annotations

Catalysis of the reaction: guanosine9 in tRNA + S-adenosyl-L-methionine = H+ + N1-methylguanosine9 in tRNA + S-adenosyl-L-homocysteine.

Identifier: GO:0052905
Synonyms: tRNA (guanine(9)-N(1))-methyltransferase activity; tRNA (guanosine(9)-N(1))-methyltransferase activity; tRNA (guanosine(9)-N1-)-methyltransferase activity
Parent terms: is a tRNA (guanine) methyltransferase activity
Aspect: molecular function
Evidence codes: IEA electronic annotation

Genes annotated directly (3):
- TRMT10A (tRNA methyltransferase 10A): enables, IEA
- TRMT10B (tRNA methyltransferase 10B): enables, IEA
- TRMT10C (tRNA methyltransferase 10C, mitochondrial RNase P subunit): enables, IEA
